Organism: Drosophila melanogaster
Source: FlyBase phenotype annotations (phenotypic class, or the anatomical structure affected)

Genes whose perturbation gives this phenotype (5):
- Zw10 (Zeste-white 10): Zw10<5> PMID:22685323
- scat (scattered): scat<1> PMID:27481842
- rod (rough deal): rod<1100> PMID:22685323
- Cog7 (Component of oligomeric golgi complex 7): Cog7<unspecified> PMID:22946051
- fws (four way stop): fws<KG02853> PMID:27481842

Phenotype: acroblast
Organelle formed by the fusion of the Golgi complexes, in an onion stage spermatid. It is located at the apical side of the nucleus, opposite the basal body, in the same area as the acrosomal granule. Together with the acrosomal granule it serves as the site of formation of the acrosome.
Identifier: FBbt:00004947
Parent terms: is a cell component; is a male-specific anatomical entity; part of spermatid
